GO term: response to dsRNA
Species: Canis lupus familiaris
Database: Gene Ontology annotations
Description: Any process that results in a change in state or activity of a cell or an organism (in terms of movement, secretion, enzyme production, gene expression, etc.) as a result of a double-stranded RNA stimulus.
Identifier: GO:0043331
Synonyms: response to double-stranded RNA
Parent terms: is a response to nitrogen compound
Child terms with annotated genes: response to exogenous dsRNA (15); cellular response to dsRNA (9)
Aspect: biological process
Evidence codes: IBA biological aspect of ancestor; IEA electronic annotation

Genes annotated directly (2):
- PMAIP1 (phorbol-12-myristate-13-acetate-induced protein 1): involved in, IEA
- TLR3 (toll like receptor 3): involved in, IBA

Further genes annotated to more specific terms (17):
LOC100683045, P81255, IFNB1, LOC100686162, OAS3, O97945, OAS1, DHX9, IFNA5, RIOK3, LOC119876809, ZCCHC3, PDE12, LOC611406, CGAS, LOC100683567, MAVS
